Phenotype: increased glutathione-disulfide reductase activity
Species: Schizosaccharomyces pombe
Database: PomBase single-locus phenotype annotations
Description: A molecular function phenotype in which the observed rate of glutathione-disulfide reductase activity is increased.
Identifier: FYPO:0001108
Synonyms: increased glutathione-disulphide reductase activity
Parent terms: is a increased catalytic activity; is a abnormal glutathione-disulfide reductase activity

Genes whose perturbation gives this phenotype (1):
- pgr1 (glutathione reductase Pgr1;glutathione-disulfide reductase Pgr1): pgr1+ (wild_type, Overexpression, Enzyme assay data) PMID:9287302
